GO0030154 cell differentiation
Mus musculus, miEAA, miRWalk GO mature

microRNAs (72):
- mmu-miR-1a-3p
- mmu-miR-125b-5p
- mmu-miR-20b-5p
- mmu-miR-34b-5p
- mmu-miR-219a-5p
- mmu-miR-149-5p
- mmu-miR-9-5p
- mmu-miR-16-5p
- mmu-miR-362-5p
- mmu-miR-222-3p
- mmu-miR-19b-3p
- mmu-miR-135a-5p
- mmu-miR-133a-3p
- mmu-miR-363-3p
- mmu-mir-137
- mmu-miR-301b-3p
- mmu-miR-221-3p
- mmu-miR-29b-3p
- mmu-miR-136-5p
- mmu-miR-494-3p
- mmu-miR-34a-5p
- mmu-miR-184-3p
- mmu-miR-195a-5p
- mmu-miR-29c-3p
- mmu-miR-449a-5p
- mmu-miR-203-3p
- mmu-miR-17-5p
- mmu-miR-122-5p
- mmu-miR-200c-3p
- mmu-miR-150-5p
- mmu-miR-126a-3p
- mmu-miR-425-5p
- mmu-miR-181a-5p
- mmu-miR-455-3p
- mmu-miR-375-3p
- mmu-miR-200b-3p
- mmu-miR-134-5p
- mmu-miR-190a-5p
- mmu-miR-495-3p
- mmu-miR-24-3p
- mmu-miR-106b-5p
- mmu-miR-103-3p
- mmu-miR-34c-5p
- mmu-miR-206-3p
- mmu-miR-340-5p
- mmu-miR-324-3p
- mmu-miR-297a-5p
- mmu-miR-93-5p
- mmu-miR-758-3p
- mmu-miR-96-5p
- mmu-miR-155-5p
- mmu-let-7b-5p
- mmu-miR-146a-5p
- mmu-miR-133a-5p
- mmu-miR-223-3p
- mmu-miR-29a-3p
- mmu-miR-141-3p
- mmu-miR-23b-3p
- mmu-miR-20a-5p
- mmu-miR-199a-5p
- mmu-miR-429-3p
- mmu-miR-27b-3p
- mmu-miR-124-3p
- mmu-miR-145a-5p
- mmu-miR-541-5p
- mmu-miR-126a-5p
- mmu-miR-30e-5p
- mmu-miR-15a-5p
- mmu-miR-200a-3p
- mmu-miR-92a-3p
- mmu-miR-7b-5p
- mmu-miR-26a-5p
